Gene set: CTCF_A549_hg19_7 (part 3 of 3)
Species: Homo sapiens
Database: Harmonizome dataset ENCODE Transcription Factor Binding Site Profiles
Set type: transcription factor binding site profile
Association: gene-transcription factor binding site profile associations by binding of transcription factor near transcription start site of gene in cell line
Measurement: transcription factor DNA-binding by ChIP-seq

Genes, continued:
ZNF219, KLF1, NDUFC1, TGFBR2, FYTTD1, KAT6A, MDGA1, ZCCHC3, COXFA4L2, RBM43, BBS12, MIR425, PBX3, MTMR9, RWDD3, ROR1, GUSBP1, PPARGC1B, FOXD2, SENP3, SNORD36A, ITGB4, CEP57L1, COQ10B, MALL,
ZFAND4, DAGLA, ANKRD10, PGM1, LIMS1, C9orf78, VCF1, EFEMP1, CCDC66, LCE1F, TADA1, NEFM, RAI1, FDX1, COG8, CTCFL, JUN, RBCK1, TNNI2, INPP5K, LOC100287846, SLC60A1, BOLA3-DT, CAAP1, RPS3,
MIR3610, UBOX5, CHMP4C, STX16-NPEPL1, EPB41L4B, KRT82, KLHL8, CAPN1, REV1, PSG11, FBXO42, CFD, LANCL3, LOC100133091, HTRA4, CCDC85B, SERTAD3, FZD1, RBM12B, ABCA1, F5, ABHD5, CFAP251, TPBG, RALYL,
OR4N5, LOC284950, ZNF664-RFLNA, CTSB, SAP25, C9orf163, RSPO2, TMBIM6, GPR88, TMOD1, MIR3188, TBC1D19, VIRMA, PXYLP1, CKAP2, MLKL, BASP1-AS1, SEC23A, FBN1, SERTAD2, PROKR1, PYGO2, PRPF18, SLC30A9, STYK1,
C9orf40, MIR4677, CMTM7, FAM20A, TBX10, EGR1, NGDN, USP32P2, MEIS3P1, NDUFB10, BRAT1, CIRBP, MRAS, SNRPF, CYS1, PAX2, CDS2, NUDT6, HADHA, MST1P2, IBA57, ERCC6, FAM184A, CLDN6, ZNF185,
RADIL, NSFL1C, PTK2, TNFRSF12A, LOC440028, ADCY4, LRBA, PXT1, GALNT14, INTS15, SIK2, ZFP64, WASL, EPB41L4A-AS1, PRR34, GAA, PCDHA7, SLC6A10P, RANBP2, RSPH4A, RADX, MEIOC, LRRC46, ARHGAP42, SLC8A3,
SLC30A10, DCLK3, SGMS1, NPNT, E2F1, TANC1, ARSJ, SNTA1, GYS1, RTL10, PPIL4, ATXN7L1, TSPYL1, SPATA17, SNORD54, CCNB1, FBXO4, IL1RAPL2, LRIG3, IRS2, PRIM2, EGLN2, MIR760, HDAC5, BPIFA2,
SUB1, EFCAB12, SGCZ, BTN2A3P, RNF170, SHOX, ATCAY, DMTN, USP4, BCR, ING1, ANKAR, C1QL4, CNTNAP1, SOAT1, SNAR-C4, TSC22D2, MGARP, NOP10, DPP8, PPARG, SBK2, RAD1, GNPDA1, SLC35F2,
KCNA7, TSHR, GPR17, LAMTOR2, GADD45B, OXTR, NDST2, FNBP1L, PNP, KLHDC10, R3HDM1, BASP1, CCKBR, MIR4434, TSSK6, PAIP2B, SEMA6B, MESP2, RIPOR3, DDIT4, NHSL3, ARIH2, CYB5A, LOC283194, NES,
ZC3H6, MIR143, UBE2E1, PIK3AP1, ANKRD19P, SUGT1P3, PPP6C, C1GALT1C1, LDB1, PXK, BCL2L14, ORC6, ESS2, ZNF7, ZNHIT6, GABPB2, P2RY2, CHSY1, POLR2G, ELF4, PTEN, MAP3K12, GPCPD1, ACAD10, LOC730101,
DALRD3, NOPCHAP1, TCTN3, ALKBH3, ABHD15, SYTL2, SLC19A2, ZNF436-AS1, NUP43, NTF4, POU2F2, SLC35E2B, CSNK1G2, CAPN7, HOXC10, ATOSB, UACA, RDH5, YME1L1, GAB4, SH3RF3, MIR330, KRT16P3, RHOB, EHD1,
RCVRN, ADORA1, ABCD2, SNORD34, SEMA3E, SNAR-A7, ICA1, GPRC5B, CDH15, MEST, LYSET, CYBRD1, ANO9, RASEF, PAK6, CCN3, SLC60A2, CNKSR2, ZDHHC2, MYO5A, MTF2, RPL5, BLM, ESCO1, GAB2,
MIR141, ATAD1, ZNF772, ASAH1, SOX3, TALDO1, LOC285626, MIB1, BATF2, FHOD1, THEM4, FIBP, PGM2L1, RPL39L, WDR7, PFN2, PSMG4, EFCAB10, SPRY2, FAM169A, KIF1B, MAP4K2, NTAQ1, GJD3, MIR4666A,
TP53I13, TMEM65, SCN5A, MIR3960, SORT1, TRIM47, PRR16, NCAPG, FAM66C, H3C7, NAMPT, HARBI1, AMPH, SNAR-A5, STAM2, ADGRG3, GGT6, TRAPPC11, MIPEP, CFAP206, MFHAS1, SFT2D3, SDHAF2, IKBKB, TMSB15B,
FAM223A, ACVR1C, SLIRP, CDC42EP2, POP7, AMFR, KANK1, DHX35, GPR173, FLT3LG, ANAPC5, HNRNPF, HS3ST1, PLAU, RERE, CD55, LPCAT4, TEX55, CHD7, CUTC, RFPL2, HSCB, MSANTD3, HNRNPH3, ECSIT,
SORCS3, DUSP9, CNOT6L, LOC401463, SYTL4, EXD2, ADPRS, ZHX1-C8orf76, ATP8A2, THOC5, MED11, TMEM31, FLJ25758, MCFD2, ZNF10, TSPAN2, IER3, ARRB2, ELL, PLXNB3, TMEM39A, BRAP, ITGA8, SLC24A1, SNAP25,
JKAMP, SCAND1, CFTR, IRX3, KCND2, SH3GLB1, HEXB, DDHD2, LGR6, LOC646762, RPP30, BABAM2, ELOA2, MIR4436A, INPP5D, RASA1, PAICS, RNU5E-1, LINC02389, ATG16L1, NAP1L6P, BBS10, DOCK6, PARG, DOCK11,
SMARCC2, MED13L, CCDC144BP, RAB14, CHORDC1, RINT1, FAM117B, SMAD1, RPS3A, ADAMTS16, MSX2P1, MIR126, VDR, RIBC2, TGFB1, STRADB, TAF3, GRN, PTMA, SAR1B, NKX3-1, TERF2, CRY1, ABHD4, LRFN2,
B3GNT2, PDLIM1, PTGS2, FCN3, SLC38A10, FSTL3, LINC00494, AHCY, CPNE7, BTF3, ADRM1, VNN3P, C1QTNF8, CPSF3, USH1G, ZNF592, GADD45G, SYCP2L, ITGA2, MIR3196, WDR33, LRRC3C, TBX6, SNX13, NME9,
MFF, MED14, ARL6, COG3, NALF1, BTBD10, SLC66A1LP, TMEM95, ZNF251, SHISA7, CCDC77, PEX12, GRK2, POLR2B, CCDC88A, LIMD1, HLX, TEKT4, C2orf72, CTNNA1, MORN5, GRAMD1C, NUP153, ZNF140, TPT1,
MVB12A, DNER, HOXA4, NEGR1, ANXA11, PDE8B, STK17B, SH2B1, ARMH1, VCAN, COQ10A, SYNM, KISS1R, HSPA1L, PCP4, BAZ2A, GASK1B, CHST2, MIR1258, EMID1, FOCAD, DAB1, PIGU, SLC4A3, ARL2BP,
SLC52A3, TMEM105, SPATA24, NCCRP1, LEO1, FZD5, FAM222A, SMIM12, ID4, PPP6R2, MYOG, SPAG9, NOL7, UBE3A, ADAM22, AMDHD2, ESRP1, PPM1G, LOC81691, SWAP70, RHEB, CASKIN2, PCDHB7, SRSF1, METTL2A,
FAM226B, ZNF197, TERC, MARK1, ANKH, BIRC7, TAF1D, LOC440700, ZNF821, SCGB1C1, MEG3, ZFP36L1, WFDC9, PIGC, RGS5, VTN, KCNA2, PITPNM1, CITED4, EPN3, SP5, CDC7, GRIN2C, GTF3A, NDUFB6,
MTNR1A, BHMT, SACK1H, EPHB2, ANK3, CKLF, RNF141, PLK1, CATSPER2P1, CERS1, FOXE1, NUFIP2, HAPLN2, SOS2, ISCU, COMMD7, SPTB, CEP104, SELENOT, MTMR9LP, GPR155, TPH2, PLEKHG2, DCLK2, MID2,
CARM1, FAM161A, SLC36A1, CREM, ATP6V1D, ANXA2R, MIR4709, MIR449C, MIR1226, SCG2, CRYZ, ZNF700, MIR100HG, CHAF1A, NUDT7, SLC5A10, SNORA37, HOXA5, UCKL1, SYT1, NELFA, MIR1322, ZNF75A, TSPAN7, SPAG17,
OR2A14, ZHX1, NF1P2, B3GAT2, FAM171B, SLC35B2, EHD2, CEP350, PPP1R14A, HMG20A, LINC00160, CENPF, GDF6, VSTM2A, TOX, CDK8, MIR4323, TWF1, LOC440600, SHBG, CTNNAL1, ZNF616, CSNK1A1, ARL6IP1, LIN7C,
RSRP1, ZNF883, KLF7, LOC100506474, ZNF398, GGT7, FLVCR2, PCDH1, INSYN2A, RIMS1, ATOSA, TMEM158, USP47, RNF128, ARHGEF37, MEGF10, PMS2P5, NHSL1-AS1, SLC14A1, TCF12, SETD2, VTRNA1-2, PAIP2, LOC648987, PXN,
RSPH3, GSS, UNC13B, SDK2, GREB1, PNPLA4, SPRY4, GTF2IRD2B, AIMP2, SEMA3F, KCNK12, LOC646903, RGS7BP, DIRAS2, RTN4R, ADM, UBE4B, SNRNP40, EPHB3, CDK2AP1, ISG20L2, MC1R, SPATA2L, SKIL, DNAAF1,
SNRNP25, TIGD1, ZNF234, RPAP2, HDAC10, IL20, SOHLH1, ADAMTS2, OBSL1, ARHGEF39, ZNRF2, TBC1D25, STARD7, TP53INP2, BEX3, MAP3K20, LINC01465, PCLAF, HYCC1, ATF1, STK3, EN1, PAX6, PPP5C, PLK3,
DNTTIP1, TTLL11, GRIK4, STXBP3, C2CD5, TNPO1, ADAMTS17, PPP2R5A, NPTXR, XPO7, TMEM150A, RTN4RL1, BCL2L11, SULT6B1, INPP4A, INIP, TRABD2A, RGPD5, UBE2D1, ORC4, DNAJC16, AGBL1, EXTL3, ZNF639, MRPL58,
DAPK1, ACTL8, RELT, CD47, COL20A1, NUDCD1, SQLE, CXXC5, TBC1D9, LOC100289656, NR2F1, ZDHHC15, SHROOM1, HCG25, RNF146, TOX4, MFSD11, DPYSL3, FAM66D, ZXDC, ZNF548, DNAJC21, MECOM, WDR5, MC3R,
PAXIP1, LPGAT1, MEAK7, NPY2R, ASF1B, CRYBB2P1, EIF2D, LOC100507600, NFYB, TECTA, NPTX1, DUSP7, VPS25, SNORD115-47, NECAP2, TEC, LINC01550, LRP11, GRIN2A, EML1, NCOA3, MYL6B, GTF2H2C_2, SMIM7, GTF2H2,
MIR3158-1, RTL8C, DENR, ANKRD20A3P, NANOS2, GFM2, SPAG4, CLTA, MT1IP, AKAP12, ABCD1, PIWIL3, BIVM, NADK2, KCNE1, AARD, HACL1, ZNF460, USP13, C1QTNF12, CFAP126, NANP, B2M, SPATA6, LRRC58,
ACTB, NECAB2, THBD, ZNF45, EXOC5, AR, UBE2R2, SNHG7, TNFRSF13C, CBX2, NBL1, BOLA3, MIR602, NMB, PLA2G7, MAP3K8, BTBD1, CCNE2, FAM8A1, REPS1, PGAM1, NTRK1, LPIN1, SH2D3A, IFIH1,
DGKD, MRPS5, FNDC8, COG1, SLC6A2, CAPZA2, RPS28, IL27, SNORD91A, CHST7, ELP3, SYNRG, STK32A, BICRA, PMS2P4, SIPA1, MYLK4, DRC8, PRDX4, FYB2, SNX30, EIF4E2, SP3, NDUFAF3, PTPN18,
BRF2, SIX5, SZRD1, TRAPPC10, USF2, RIGI, SOX17, CDC20B, PSG7, COX6C, BICDL2, RNU12, PADI6, GAS2L1, APLF, OLFML2B, PCDHB18P, NFKBIL1, RPL10, CEP83, MELTF-AS1, KIF21B, ARPP19, LGALS9C, ATRNL1,
ZNF584, KDM3B, LRIG1, MIR567, SLC25A10, SCAMP1, TYSND1, MTHFD2, TMEM64, ROBO2, MINAR1, TP53BP2, EMP2, RIIAD1, BRCA1, FAM24B, JUP, ATP5MC3, AP5S1, NAA20, ANKHD1, RCCD1, TAF7, LRWD1, IKZF2,
VWDE, CCP110, CLUHP3, SYAP1, RGS9, ATP6V0E2, BOLL, SEPTIN2, KCTD15, FRMPD1, DNAJB9, PTCD2, WDR90, LIG3, ENC1, SP8, ASB8, SRBD1, THAP12, KIF21A, GADD45A, GREB1L, PEAK1, FRAT2, PDK2,
TSPAN5, CMTM8, C3orf70, FKBP7, TMEM168, CCL16, SCNN1G, SNAR-A11, ABCD4, ASAP2, CETN4P, P3H1, FTSJ1, FRA10AC1, OXGR1, FBXL21P, UCK2, RPL10L, FGF14, ANKRD20A5P, CT45A1, G3BP1, HOXD13, NOTUM, INPP5F,
ZDHHC6, PPME1, LOC100130093, PRLHR, KLHDC2, RGS4, NHERF2, DDX47, HNRNPR, RET, SOST, EYA3, RHOG, EIF4ENIF1, CDC123, MROH8, STOML1, FGF8, TJP1, TBX2, PLIN2, SH3YL1, WDR70, SIDT1, LINC02908,
SLC27A2, ATXN2, MIR1293, MGAT4A, CDK14, VMA22, ARHGAP10, CCDC117, FOXC2, GPR157, PRICKLE3, MEX3C, IL2RB, TRIM14, AKR1B1, NRXN2, KCNJ18, JADE3, ZDHHC22, COL11A1, BMP2, FAM241B, PLXNA2, PAK1, TNFAIP3,
NUDT8, TSPYL6, IGFBP4, LZTS2, SFXN4, CA2, ZGPAT, ECEL1P2, SYS1, SMARCA1, PCSK6, RAVER2, USP25, POFUT1, DNLZ, SH2D6, ANO6, SLC35C1, SLC25A1, UGT2B17, ADRA1A, LINC00482, CSDE1, RUSC1-AS1, PIERCE1,
OR2T1, SLFN13, PPP1CB, MIR4763, ANGPTL4, RPL41, FSIP2, PSMD3, SPIDR, SNORD60, NPFFR1, FIBCD1, PLCL2, TRAPPC6A, TRIB2, ZNF425, RNF126, GNAS, DICER1, SNORA17B, CTIF, COPRS, APOO, ZNF337, THAP2,
WASHC4, HFM1, TLL2, TMEM272, NABP2, ITGA3, GLB1L3, TMEM191B, C12orf42, NEK8, DNMT3A, RPL36A, CCDC69, OR5T1, MIR4531, CSRP1, RNF138P1, RIPK4, H2BC13, CFAP184, TUBA1B, ELOVL4, NFE2L2, SYPL2, ARAP1,
SLC35D3, PDE7B, LOC286190, CFAP210, SNRNP35, MTFMT, LIMCH1, ALDH8A1, EVC, KIF26B, CCL1, CPNE8, TSSC4, RPL10A, EML6, PPFIBP1, WDR54, TDP2, CPNE4, VAV1, MYCBPAP, MIR153-1, EPHB4, FOXQ1, CCDC97,
CDYL2, ARFRP1, DHRS11, H4C3, MPC1, ZNF280C, APOA1, POMK, ANKRD50, CMTR2, HAPLN1, RBM8A, BHLHE41, COQ6, COX7B, SERPINB9, DUSP26, SMURF1, MYOCD, IL22RA1, NBR1, CHSY3, HDX, WNT5A, PDGFA,
FER, TES, ZNF268, LRIF1, TMEM221, KY, CSTPP1, HSD11B2, CDC27, TRAPPC14, NKRF, PRSS33, DNAJC25, VPS13D, ACTL9, EGR3, GLUD2, DNMBP, FAM50B, WDR38, GSTZ1, THSD7A, HSPA13, POLR3G, MIR4672,
PIGF, THADA, FAM201A, RPS27L, SP1, PTBP2, AKT1, NR4A3, DCBLD1, WIF1, U2AF2, PCDHGB4, ESAM, STX2, MTDH, PNPLA7, ABTB3, STOX1, FTO, CPSF1, COMMD8, TRPT1, PSENEN, PCGF2, SMPD2,
BNIP1, DYNLL2, PEX10, FCHSD2, DDX20, PRKX, CPEB3, TLX3, SNORA16A, CA13, MIR124-2, SMTNL2, POMT2, RAB23, CALCB, IGF2, NOP53, PPM1J, VKORC1, RPF2, TMTC1, KIRREL3-AS3, MSI1, NOXA1, GUSBP4,
AGA, PIGN, ACP2, PAGE4, POM121L2, CATSPERD, ATP10A, CTDSPL2, STK38, ZNF711, LMO1, VPS35, BAIAP2L1, RPA4, JMJD8, HTT, TCAF2, FGFBP2, CHGB, CRISPLD1, ATP6V0B, RCHY1, PIGW, STX8, CYTH3,
NFKB1, PLEKHA8P1, MNMIP1, PRMT2IP, PTPRCAP, SNORA44, LMNB1, PAQR9, HLA-L, NUP205, PEAR1, ANP32B, FBXL9P, SRGAP3, BOLA2B, SPAG16, ABI1, ACBD5, KCTD12, SMIM13, TMEM53, H2AC21, SNAR-A12, SLC2A4RG, XTBD1,
MS4A6E, ARL5C, SMARCD1, PHF13, ULBP3, TMEM123, AADAT, MIR3194, TAGLN, PGCKA1, STC1, POLR2D, CXorf51A, BCORP1, APOE, ANO5, UBR3, PLEKHA6, TSLIG3C, PIK3R2, AGPAT5, DRC3, PCID2, CHD5, MET,
CPNE3, FOXD3, USO1, ARHGAP20, DMRTA1, POFUT4, TCEA2, PHC3, FXYD5, DDIAS, MRPL46, VPS36, NCOR1, NUP42, DDX18, GDE1, RPS4X, MIR4647, SOS1, ABCE1, HECTD1, ACADVL, CIAO1, HNRNPA3, TBC1D14,
ITGA9, NICOL1, PENK, PDGFD, GAD1, MAGEH1, LRRC41, FRG1BP, ABHD18, KDM2A, CXorf51B, FOSB, CCDC110, AGMAT, TRAF4, PCNA, AFG3L2, FAM225B, FAM226A, NOL4L, UPK2, HOTAIRM1, GPR108, NR0B1, RRAD,
MIR449A, CASP2, RYBP, TARBP2, TBC1D2B, KCNH3, MIR320B1, IGFBP5, CMPK2, CYP4F12, IL13RA2, HES4, S100A1, TK1, FBXO16, RBM45, MIR1184-2, FSD1L, CRKL, MICU2, UBE2N, MIR615, CLSPN, DUSP10, SLC9A5,
ITFG2, TMT1B, PCDHGA12, GLIPR1L2, LINC01551, BRSK2, EREG, CAND1, DACT1, TIGD4, EPS8, FBXO48, CIB1, VOPP1, DDOST, KIFC2, ERI2, PAX1, GCLC, MGC12916, GTF2E2, LINC02249, QTMAN, EFNA5, C11orf86,
ITPR1, WIPF2, CADM2, MIR1-1HG, COX18, L2HGDH, PISD, HMGN3, EVPL, MTRES1, GMIP, ARK2N, IRF9, C14orf132, LRFN5, KCNB1, ELFN2, PGR, MESTIT1, XK, ALKAL1, TTLL1, FAM167B, POU2F1, ATG13,
PIGA, TOR2A, ALKBH4, IL18, MIR4695, FANCC, SGCE, FBF1, SEH1L, ANKRD20A1, RBM24, TOR4A, ANTKMT, NPHP4, LOC100507140, CES3, CDKN2C, CIB2, NOG, MYLIP, EPPIN, UBE2Q2, SLC40A1, MAP6D1, TGFA,
ATP5F1D, ACVR2A, GALNT11, NOC3L, CDC42BPG, SLC28A2, IL1RAP, TMTC2, UBXN1, MCM6, PPIL1, RPL36, NTHL1, ALG8, UBAC2-AS1, NMUR1, LPAR1, TPR, MIR33B, RPS26, TBCD, MBNL1, ABHD12, CEACAM3, SECISBP2,
XKRX, CCDC7, FUT8, OSTC, DEAF1, KAT5, IL9, HAUS7, MOB3A, ACOT11, CAVIN2, VSTM2B, TRIM45, TTC9B, TUBE1, UNKL, ITGB3, CCDC39, IRAK1, PRKAR1A, DYRK3, BMPR2, CCT2, ABHD8, LMBR1,
DENND5A, LOC253044, TMEM191A, SNORD15A, BDNF-AS, CAB39L, MAST1, CDC42EP1, MOB3B, ZNF236, ANKK1, NDUFB11, TACR1, ZFTRAF1, HMBOX1, WHAMMP2, RPL15, RMI1, GRK5, RPIA, CLEC2A, FRS3, TTC31, MBNL3, TLE5,
HECA, RPL36A-HNRNPH2, TTC21B, PTPN6, ZNF134, RAB34, UBE3D, C5orf34, LCN15, ERCC4, ZNF326, ABCA15P, IREB2, TMCO4, RASAL1, FGD1, ATM, SNORA6, KDM5C, DENND6B, TUBGCP4, TNNT3, ARSG, SHB, KIFAP3,
C20orf141, ECHDC2, CATSPERE, DRAM1, PRSS21, LIN7A, TOMM20L, GPR37L1, FHIP1A, ZCCHC8, GDF9, UHRF2, KLF5, PDLIM5, HOXD10, ANP32E, TMEM35B, RRP12, RRP1, UBAC1, PPP1R9A, ANKIB1, SNORD115-48, MIR636, IBTK,
MIR4712, SUSD6, HBEGF, CA10, C8orf34, MCF2L-AS1, ATP6V0E1, INSYN2B, FHOD3, CCNDBP1, PNISR, PPP1R14D, TM7SF3, LOH12CR2, MYRF, ADAM17, ZNF687, SLC7A6, CTR9, TMEM106C, PCDHGA11, KCNK15, ABLIM3, OSGEPL1, ASF1A,
NSUN5P2, SLC25A19, NAP1L2, FBXO33, SNORD32A, RPL13AP6, ADAM23, DET1, PCDHA12, CACNB2, LYRM9, MPZL1, FTX, ZNF706, STAG2, CADPS2, OFD1, NPY4R, TRIM59, CREB5, PVRIG, CHEK1, ERC2, FANCA, AOX1,
SAMD4A, GKAP1, PGPEP1, ADAMTS1, PHKG1, DMC1, PSMB4, EEF1A2, RBM25, LRRC37A3, CSTF3, N4BP2, FAF1, HSDL2, SCAF11, C2CD4B, HR, OR4N2, PRKCD, KHSRP, CYP39A1, DCTPP1, RNF43, CD38, VPS13A,
CHRM1, SCRIB, BCL11A, ZDHHC14, TRA2B, MRPL12, KIF13A, LTBP4, CTPS1, PRICKLE2, RARRES1, MIR138-1, OXT, PRKCG, ZFP62, RPS29, ZNF302, BOD1L1, BACE2, RAB27B, HAS3, EOLA2, TMEM237, LOXL1, CDK3,
DDHD1, PDS5B, GLI3, AGAP2, DTL, LOC154449, RICTOR, SNAR-A6, TCAM1P, CDC20, CAMSAP3, SLC7A7, EHBP1L1, CUX2, GBA1, WNT9A, TSPAN16, FLJ42351, TDG, NPAS2, HIF1AN, FES, CDADC1, MIR4453, CNTFR,
RIF1, CPA1, CFAP410, TMEM33, UNC5B, PPP2R2A, GAREM2, TUBB4B, MIR1912, MIR22, C12orf57, ADAMTS3, TCFL5, ETV1, PLEKHA7, ZFX, CYFIP2, ITLN1, TSPOAP1, SUGCT, SAYSD1, SLC38A2, DECR2, ATP5MK, ADPRM,
SNORA13, PRRX1, KMT5C, JADE1, NAA38, ADCYAP1, ANGPTL5, MAP7, NUGGC, PABPC4, IFT22, ABCB10, NUP62CL, CEP126, ADRA2A, PKD2L2, STK17A, STX16, INGX, H1-10, FAM217B, KAT2B, AVEN, ZNF280A, GALNT12,
SARS2, STK32B, NDC80, LOC727710, NFAT5, EPX, ZNF814, VBP1, CWC27, RAB6A, ZNF211, FAM32A, IRF2BPL, LOC400927, CCNF, NKD2, TRAM2, PAG1, LIX1, GDPD2, CCDC150, CA1, LIN28B, BTBD7, HNRNPD,
STT3B, CRB2, CXCR3, SARAF, ETS2, MLLT3, GCLM, LURAP1L, DSN1, H4C12, SEPTIN6, MIR4439, C1S, TMEM145, ESPN, EPCAM, FAM133B, HOXD11, MIR3661, SVIP, CCDC34, RPL9, ADCK1, SIGLECL1, ARTN,
DOP1A, AARS2, MXI1, FERMT2, PMPCB, CDX1, SLC17A5, LZTR1, CALM1, KCNN2, C11orf24, H4C11, DNAJC24, DUSP22, PRDM9, PLEKHJ1, PTS, TNFRSF14, EDN1, GPR142, C1orf35, PSMD9, MAPK11, FKBP11, COQ2,
QPCTL, ZNF165, MIER3, ST8SIA1, RILP, WDFY3, MAP3K20-AS1, CDC73, CDCA4, SLC46A3, AP5M1, GDNF, L3HYPDH, CRBN, PCDHA3, FIGN, LINC00242, CLCN2, SNAR-B2, ZNF580, SYCP2, FBXO47, TICAM2, VPS18, RBM12B-AS1,
DRD1, NFKBIE, KDELR1, MGLL, PRKAR2B, SNX14, DGAT2, MYO15B, TMEM102, SSBP4, CXorf38, CGB2, RAB1A, RCOR3, ANXA2P2, CTNNB1, IWS1, TXNDC16, PIK3R1, NDUFAF4, SLC25A14, TNFRSF21, SLX1A-SULT1A3, MMGT1, RPAP3,
PTPRM, LRRC8C-DT, TRPS1, C1QBP, SLC7A2, PIGK, RPLP2, CDC42EP4, DNAI4, UBE2E3, LOC727896, MIR130A, ACIN1, PIGO, MIR4767, C1orf50, RUNX1T1, GSDME, CAMK2D, NHLRC2, SFI1, UQCRQ, CALCR, RNASEH2B, ULBP1,
PNPLA3, OXCT2, ZNF767P, STAT1, UBQLN2, METTL25B, RBM15, NUCB1, ABCC5, CNTNAP3B, POU2F3, ZNF555, ISY1-RAB43, DSTN, TTC28-AS1, CKB, C11orf71, CLDN1, FAM199X, OSBPL3, EIF1AX, IL7, ZMIZ1, PCGF5, RIOX2,
ATP6V1G2, TMED5, INKA2, CLEC18C, MREG, PARM1, KIAA0040, WAS, MYO1D, TMEM60, RAB4A, NEUROG2, NBEA, PSMD6, MRPS18C, MTF1, D2HGDH, THOC3, EYA4, TMEM238, TNFRSF25, FOXS1, CCDC159, CD44, LRRC8B,
FNBP1, UBR7, GRM1, TK2, TMEM243, GABRA5, ZNF607, WBP2, ACSS2, SMPD4, RBM33, PIP4K2B, SOBP, MIR4514, F3, LOC100128076, SLC44A1, RAB18, PSORS1C2, RTL9, PTPRA, SCNN1A, ZBED11, MYCBP2, BAZ2B,
AREG, ZIC2, P3H4, RPS19, TMEM121, KLHL22, NEDD4, CSGALNACT2, FAM234B, ENDOD1, HCN1, TSPAN15, SAMD4B, SNAR-A4, PYGO1, MIR769, LOC344967, THBS1, COX8A, MVB12B, CT62, ANXA7, PDGFRA, DPYSL5, NFATC3,
PTCHD1, PSMA3-AS1, KIF18B, SLC67A1-AS, MIR4678, VPS8, MCF2L, MIR1224, SLC25A37, MIRLET7I, CBR4, TEAD3, GSR, RASGEF1B, ZNF559, NOL10, PLCL1, MACROD2, MIR4801, FERMT1, CCSAP, PCDHB16, GINS4, COL8A2, NKAPP1,
TYRO3, BRD7, GH2, STARD10, CYC1, TRAK2, LINGO1, PDGFB, MRPL10, LRRFIP1, THUMPD1, ACADL, ZCCHC9, WWC1, SNX10, H4C16, PDGFC, MRPS12, ABHD14A, PMS2P2, ALOX12P2, C1GALT1, HMMR, MMP10, RASSF8,
FGF13, TYW1, SAV1, PLEKHB2, CSNK2A2, ZNF697, GOT2, NDUFA7, LOC648691, DBF4, TAMM41, PSEN2, MED4, RBM4, RPRML, NPTN, MAN2C1, SLC2A13, IAPP, ACY1, SAMD15, MIR26A1, GPR150, TPD52L1, BCAP29,
RNF224, MIR19A, KLHL20, HYKK, ZNF777, PIK3IP1, GSAP, MYL12B, MAZ, ECHDC1, R3HCC1, FAHD2B, NEK5, FANCL, MARCHF3, TAS1R1, ASAP3, ARL2-SNX15, SMG7-AS1, TPGS2, CCDC121, GPRIN3, KCNMA1, B3GALT4, ADSS1,
ENOSF1, CEP152, PGAP3, FA2H, MCM10, MED17, DTWD1, SYT7, INTS8, ECD, MAPK9, ZSCAN29, KATNA1, RARS1, ZNF324, MSX2, ARIH2OS, MIR4673, DEFB121, CCDC146, FIGLA, VPS37D, CENPN, PSMC5, MAFG,
MTARC1, CYP26C1, WWC2, ARID4A, MAP3K5, MINPP1, SPNS1, NIBAN1, PKDREJ, CNOT7, GBX1, SNAR-E, CT45A3, FADS6, SEPHS2, LCTL, HIPK2, RAD52, FBXO21, LOC100132741, PELO, C11orf87, JPX, COX8C, ACSF2,
TAF10, SOCS3, LZTS3, LMBRD1, API5, PRSS48, MROH1, RAPH1, SNRPC, GGTLC2, FAM234A, SLC18A1, BTBD17, TMEM229B, SNX25, IVNS1ABP, HM13, SLC16A9, SAA2, MGC72080, APBA3, LOC284837, GCHFR, DPY30, PCSK1N,
TDRD5, DENND1C, OLFML2A, ZSCAN10, ADRA2C, TTC33, AMACR, LAMB2, ADAMTS19, UBE2O, PAIP1, TLR3, TM7SF2, TTLL3, BRD8, UBL7, AMIGO2, PHLDB3, CYB561D1, PRPF6, PAN2, CPS1, ZNF507, LYPD6, LRRC4C,
VGLL3, PHLDA1, TRIM37, RPL26L1, PIP4P2, FAM66B, POLR3B, IL17RC, PLPP3, RPS14, NPHP3-AS1, MIR4469, TMEM191C, POC1A, LOC729970, MRM1, AFG2A, ASCL2, BCAT1, ARHGDIA, TPGS1, TLE1, HNRNPH1, RSU1, PAX5,
CXCR4, EHD4, LOC148413, A2ML1, SNORA61, LOC100506368, TOPORS, PCDHGB7, PPP1R3D, FAM107A, SNAR-I, FST, BCAP31, MSL3, SYNGAP1, AP3S1, ARL3, DTD2, ITGB2, PTENP1, LCLAT1, RYR2, ADCY8, ARMCX6, OTOP2,
XYLB, DLX2, NYAP1, LANCL2, PEX26, MIR3199-1, KCNIP2, VSTM5, HSPH1, DAZL, TRIM5, PSMD1, NADSYN1, KIF20A, PAN3-AS1, LHCGR, SLITRK5, CT45A6, C5orf22, CASP6, OPTN, AQP3, CRLF3, VPS4A, MAGEL2,
KLHL42, RCOR2, RBM26-AS1, MORC2, INTS14, ATP6V1B2, CSRP2, NOMO1, SRGAP1, NHS, MID1IP1, GH1, ZZZ3, NEXN, MEPCE, ESD, PPY, RASGRP2, ARAF, PIKFYVE, DCAF15, SURF1, HMOX1, RAB9A, RAP2C,
CIZ1, HEXIM2, PRDM16, GGNBP2, INS-IGF2, GMPPA, C12orf56, DRC1, C2CD4A, PGBD2, CABLES2, MYCNOS, ARHGAP22, ACCS, P3H3, CEP192, SLC35A5, PARP12, SCN9A, ADCYAP1R1, IL12A, RIPOR2, SPAG1, TGIF2, YAP1,
TNIP2, RPS6KA5, HDGFL3, BPHL, DYNLT3, TTC39B, TUBGCP2, LOC100289561, ELMOD1, LDLRAD4, DDX60, BZW1, FRMD3, TOLLIP, CCDC73, TWIST2, FEM1B, BPGM, SLC6A1, SFXN2, NQO2, TMEM42, TPPP, NXPH1, ADGRB2,
LRRC10B, GTF2H2B, SMC1B, CDC42SE1, GALT, ALCAM, ZNF765, SEMA5B, PDZD4, INTS12, PRH1-PRR4, ROPN1B, GPR156, TCHH, IGF2BP2, RPL38, FKBP10, SATL1, ADD2, TBX21, MDH2, UBE2Z, RHOC, CLEC1B, PRMT3,
SRSF10, SNAR-A13, TAF15, IGF1R, EEA1, CREB3L4, MCM3AP, WFDC3, EIF1, ASPM, IQUB, PELI1, NT5DC2, FUCA2, NHERF1, MIR589, DESI2, RCOR1, RAB5IF, PSMB2, PPP1R3E, MIR4761, CYP27B1, NTSR2, IFI6,
HERC6, PCDHA2, UQCC4, LIN54, FYN, SKIC3, AKAP1, FBN3, ARL6IP6, CFAP58, LOC646938, DCC, MINDY3, CHEK2, SLC1A4, CBLN1, SNORA84, ZNF319, ANKRD53, CIAO2A, AZGP1P1, ANO3, TMEM74B, ZNF827, ZNRF2P1,
HLA-DRB6, TBC1D23, CPNE2, ACOT2, HES1, RBM7, SLC2A10, SUCO, AFF1, NLGN4Y, SRSF9, PNPLA6, CLEC18A, ENY2, PHTF2, SH3BP5L, TMEM106B, FGF14-IT1, PPP3CA-DT, RPL36AL, PCBD2, HEYL, MRPL1, ANKRD13D, MZT2A,
TMEM134, MUS81, ENPP1, VTI1A, SNORA71D, GGT8P, NCALD, MAP3K14, COPS5, PCDHB6, PUS7L, ZFP42, INE1, SLC5A5, RASGRF2, OLFML3, SEPTIN11, SRSF8, CD164, NOB1, SPHK1, HSPA6, HOOK3, ZNRD2, CRH,
HAPSTR1, FANCM, DNAH7, SRXN1, IRS1, BHLHE40, SSBP1, TTTY9B, TRAPPC12, FAM225A, DEDD, SYBU, MAPK3, SARM1, CYREN, GDAP1L1, SMAGP, MAP4K4, UBR5, HCN3, KIF5B, HLCS, ACOT13, SESN1, LDHC,
SNORD33, SGCD, LOC93432, CNOT10, LINC01600, RGS10, AVIL, ITM2A, FLRT2, DHTKD1, ADAMTS8, LOC153684, CCDC124, CPS1-IT1, C1orf115, NBPF15, CCDC137, BLTP2, OAS2, WSCD2, ARL8B, EFNB2, PPFIBP2, FMO4, RALGAPB,
SLC22A4, NRG1, MIR937, DIAPH1, SNTG1, TMEM184A, LOC91450, PSCA, NRN1L, SLC43A2, DEF8, DPH2, TMEM50A, BICDL3P, NIPSNAP3B, WDFY3-AS2, MAP2K7, TLR10, CCNA2, RND3, DIPK1A, ARRDC3, MIR3913-2, ARMC5, CALB2,
GABPA, ABHD3, IDH1, TOB2P1, NXPH3
